# protein localization to cell-cell junction

Organism: Homo sapiens
Source: Harmonizome dataset GO Biological Process Annotations 2023
Set type: biological process
Association: gene-biological process associations from curated gene annotations
Measurement: association by literature curation

Genes (16):
- ACTB (actin beta)
- ACTG1 (actin gamma 1)
- ARHGEF18 (Rho/Rac guanine nucleotide exchange factor 18)
- CDH5 (cadherin 5)
- CGNL1 (cingulin like 1)
- CHAF1B (chromatin assembly factor 1 subunit B)
- DSP (desmoplakin)
- F11R (F11 receptor)
- ILDR1 (immunoglobulin like domain containing receptor 1)
- JAK1 (Janus kinase 1)
- LSR (lipolysis stimulated lipoprotein receptor)
- PAK2 (p21 (RAC1) activated kinase 2)
- SCRIB (scribble planar cell polarity protein)
- TJP1 (tight junction protein 1)
- TJP2 (tight junction protein 2)
- TJP3 (tight junction protein 3)

Link: http://amigo.geneontology.org/amigo/term/GO_0150105
